# b-cell lymphoma

Organism: Homo sapiens
Source: Harmonizome dataset GWASdb SNP-Disease Associations
Set type: disease
Association: gene-disease associations by manual GWAS curation
Measurement: genetic association by data aggregation from genome-wide association and other genetic association studies

A non-Hodgkin lymphoma that has_material_basis_in B cells. (Human Disease Ontology, DOID_707)

Genes (67):
- CDC42BPB (CDC42 binding protein kinase beta)
- POLR1D (RNA polymerase I and III subunit D)
- APBA2 (amyloid beta precursor protein binding family A member 2)
- USP10 (ubiquitin specific peptidase 10)
- KAT2B (lysine acetyltransferase 2B)
- LINC00189 (long independently transcribed non-coding RNA 189)
- DCC (DCC netrin 1 receptor)
- ABCC1 (ATP binding cassette subfamily C member 1 (ABCC1 blood group))
- FARP1 (FERM, ARH/RhoGEF and pleckstrin domain protein 1)
- CACNA1C (calcium voltage-gated channel subunit alpha1 C)
- OGFRL1 (opioid growth factor receptor like 1)
- FRMD8 (FERM domain containing 8)
- PCSK6 (proprotein convertase subtilisin/kexin type 6)
- IQSEC3 (IQ motif and Sec7 domain ArfGEF 3)
- ITPR2 (inositol 1,4,5-trisphosphate receptor type 2)
- MAN1B1 (mannosidase alpha class 1B member 1)
- SHROOM3 (shroom family member 3)
- LOC146513
- ZMYND15 (zinc finger MYND-type containing 15)
- TTYH1 (tweety family member 1)
- LOC100507195
- BTNL2 (butyrophilin like 2)
- ALKBH6 (alkB homolog 6, nucleotide demethylase)
- DOCK1 (dedicator of cytokinesis 1)
- CLIP3 (CAP-Gly domain containing linker protein 3)
- SRGAP1 (SLIT-ROBO Rho GTPase activating protein 1)
- SCARB1 (scavenger receptor class B member 1)
- PTPRO (protein tyrosine phosphatase receptor type O)
- PAQR5 (progestin and adipoQ receptor family member 5)
- GPA33 (glycoprotein A33)
- ADARB2 (adenosine deaminase RNA specific B2 (inactive))
- AIFM2 (AIF family member 2, ferroptosis suppressor)
- SP100 (SP100 nuclear body protein)
- GTSF1 (gametocyte specific factor 1)
- RNF168 (ring finger protein 168)
- FAM13A (family with sequence similarity 13 member A)
- DPH6 (diphthamine biosynthesis 6)
- FOXP1 (forkhead box P1)
- MRPL23 (mitochondrial ribosomal protein L23)
- ARHGEF10 (Rho guanine nucleotide exchange factor 10)
- PPA2 (inorganic pyrophosphatase 2)
- DLG2 (discs large MAGUK scaffold protein 2)
- PRKN (parkin RBR E3 ubiquitin protein ligase)
- GNAI1 (G protein subunit alpha i1)
- NUDT3 (nudix hydrolase 3)
- PITPNM3 (PITPNM family member 3)
- DOCK5 (dedicator of cytokinesis 5)
- CDH23 (cadherin related 23)
- DGKI (diacylglycerol kinase iota)
- TMEM222 (transmembrane protein 222)
- CEP128 (centrosomal protein 128)
- DAB1 (DAB adaptor protein 1)
- PKHD1 (PKHD1 ciliary IPT domain containing fibrocystin/polyductin)
- GABRB1 (gamma-aminobutyric acid type A receptor subunit beta1)
- AADACL3 (arylacetamide deacetylase like 3)
- ARID1A (AT-rich interaction domain 1A)
- INSC (INSC spindle orientation adaptor protein)
- LOXHD1 (lipoxygenase homology PLAT domains 1)
- MARCHF1 (membrane associated ring-CH-type finger 1)
- MTHFR (methylenetetrahydrofolate reductase)
- SLIT3 (slit guidance ligand 3)
- MROH2A (maestro heat like repeat family member 2A)
- RAI1 (retinoic acid induced 1)
- MTUS1 (microtubule associated scaffold protein 1)
- ADGRB3 (adhesion G protein-coupled receptor B3)
- SASH1 (SAM and SH3 domain containing 1)
- ONECUT2 (one cut homeobox 2)

Link: http://jjwanglab.org/gwasdb/gwasdb2/gwasdb2/go_trait/DOID:707
